# Wwtr1 (WW domain containing transcription regulator 1)

Organism: Mus musculus
Source: TFLink, small- and large-scale evidence

Targets (4):
Ofd1, Glis3, Zeb1, Tsc1
